SIN3A_MCF-7_hg19_1 (part 2 of 3)
Homo sapiens, Harmonizome dataset ENCODE Transcription Factor Binding Site Profiles

Set type: transcription factor binding site profile
Association: gene-transcription factor binding site profile associations by binding of transcription factor near transcription start site of gene in cell line
Measurement: transcription factor DNA-binding by ChIP-seq

Genes, continued:
HIKESHI, HILPDA, HINFP, HINT1, HINT3, HIP1R, HIPK3, HIRA, HIRIP3, HIVEP1, HIVEP2, HJURP, HK2, HLA-E, HLTF, HM13, HMBOX1, HMBS, HMCES, HMG20B, HMGB1, HMGB2, HMGB3, HMGCL, HMGCLL1,
HMGCR, HMGCS1, HMGN1, HMGN2, HMGN3, HMGN4, HMGXB3, HMMR, HMOX1, HMOX2, HNRNPA0, HNRNPA1, HNRNPA1L2, HNRNPA1P10, HNRNPA2B1, HNRNPA3, HNRNPAB, HNRNPC, HNRNPD, HNRNPDL, HNRNPF, HNRNPH1, HNRNPH2, HNRNPH3, HNRNPK,
HNRNPL, HNRNPLL, HNRNPR, HNRNPU, HNRNPUL1, HNRNPUL2, HNRNPUL2-BSCL2, HOMER1, HOMER3, HOMEZ, HOOK1, HOOK2, HOTAIRM1, HOXA1, HOXA4, HOXA5, HOXB4, HOXC13, HP1BP3, HPCA, HPCAL1, HPD, HPF1, HPN, HPRT1,
HPS1, HPS3, HPS4, HPS5, HPS6, HR, HRAS, HRH3, HROB, HS2ST1, HS3ST3A1, HS3ST3B1, HS6ST2, HSCB, HSD11B1L, HSD17B10, HSD17B11, HSD17B12, HSD17B4, HSD3B7, HSDL1, HSDL2, HSF1, HSF2BP, HSP90AA1,
HSP90AB1, HSP90B1, HSPA13, HSPA14, HSPA1L, HSPA4, HSPA4L, HSPA5, HSPA8, HSPA9, HSPB1, HSPB8, HSPBAP1, HSPBP1, HSPD1, HSPE1, HSPE1-MOB4, HSPH1, HTATIP2, HTATSF1, HTR1A, HTR5A, HTRA2, HUS1, HUWE1,
HYAL3, HYCC2, HYKK, HYOU1, HYPK, IAH1, IARS1, IARS2, IBA57, IBTK, ICA1, ICA1L, ICAM5, ICE1, ICE2, ICMT, ICOSLG, ID1, ID2, ID3, IDE, IDH1, IDH2, IDH3A, IDH3B,
IDH3G, IDI1, IDNK, IDS, IDUA, IER2, IER3, IER3IP1, IER5, IER5L, IFFO2, IFI27L1, IFI30, IFI35, IFI6, IFIT1, IFIT5, IFITM10, IFNAR1, IFNGR1, IFNGR2, IFRD1, IFT122, IFT140, IFT20,
IFT22, IFT25, IFT38, IFT43, IFT46, IFT56, IFT57, IFT74, IFT80, IFT88, IFTAP, IGBP1, IGDCC3, IGF1, IGF1R, IGFBP4, IGFL4, IGFLR1, IGHMBP2, IGSF3, IGSF9, IK, IKBIP, IKBKB, IKBKG,
IKZF5, IL13RA1, IL20, IL24, IL27, IL36A, IL38, IL4I1, IL4R, IL6ST, IL9, ILF2, ILF3, ILK, ILRUN, IMMP1L, IMMP2L, IMMT, IMP3, IMP4, IMPA1, IMPA2, IMPDH2, INAFM1, INCA1,
INCENP, ING1, ING2, ING3, ING4, ING5, INHA, INIP, INKA2, INO80, INO80B, INO80B-WBP1, INO80C, INO80D, INO80E, INPP5F, INPP5K, INPPL1, INSIG1, INSM2, INSR, INTS1, INTS10, INTS11, INTS12,
INTS13, INTS14, INTS15, INTS2, INTS4, INTS5, INTS6, INTS6L, INTS7, INTS8, INTS9, INTU, INVS, IP6K2, IPMK, IPO13, IPO4, IPO7, IPPK, IQCB1, IQCC, IQCE, IQCH, IQCK, IQGAP1,
IQGAP3, IRAG1-AS1, IRAK1BP1, IRAK4, IREB2, IRF1, IRF2, IRF2BP1, IRF2BP2, IRF2BPL, IRF3, IRF7, IRF9, IRGQ, IRS1, IRX2, IRX2-DT, IRX3, IRX5, ISCA1, ISCA2, ISCU, ISG15, ISG20, ISOC1,
ISOC2, IST1, ISY1, ISY1-RAB43, ITCH, ITFG1, ITFG2, ITGA2, ITGA3, ITGAV, ITGB1, ITGB1BP1, ITGB2, ITGB3BP, ITGB4, ITGB5, ITGB8, ITM2B, ITPA, ITPKB, ITPKC, ITPR1, ITPR2, ITPRID2, ITSN1,
IVD, IVNS1ABP, IWS1, IZUMO4, JADE2, JADE3, JAG1, JAGN1, JAK2, JARID2, JKAMP, JMJD1C, JMJD4, JMJD6, JMJD7, JMJD7-PLA2G4B, JMJD8, JMY, JOSD2, JPH1, JPT1, JPT2, JPX, JTB, JUN,
JUNB, JUND, JUP, KAAG1, KANK2, KANSL1L, KANSL2, KANSL3, KARS1, KAT2B, KAT5, KAT6A, KAT6B, KAT7, KAT8, KATNA1, KATNAL2, KATNBL1, KATNIP, KAZALD1, KBTBD2, KBTBD4, KBTBD6, KBTBD7, KBTBD8,
KCNAB2, KCNB1, KCNC1, KCNC3, KCNG3, KCNH7, KCNH8, KCNJ13, KCNJ3, KCNK1, KCNK2, KCNK5, KCNK6, KCNQ1OT1, KCNS3, KCTD11, KCTD13, KCTD15, KCTD18, KCTD2, KCTD20, KCTD21, KCTD3, KCTD5, KCTD7,
KCTD9, KDELR1, KDELR2, KDF1, KDM1A, KDM1B, KDM2A, KDM3A, KDM3B, KDM4A, KDM4B, KDM4C, KDM4D, KDM5A, KDM5B, KDM5C, KDM6A, KDM7A, KDM8, KDSR, KEAP1, KGD4, KHDC4, KHDRBS1, KHK,
KIAA0040, KIAA0232, KIAA0319, KIAA0319L, KIAA0513, KIAA0586, KIAA0753, KIAA0825, KIAA1143, KIAA1191, KIAA1328, KIAA1586, KICS2, KIDINS220, KIF11, KIF13A, KIF14, KIF15, KIF16B, KIF18A, KIF18B, KIF1B, KIF1C, KIF20A, KIF20B,
KIF21A, KIF22, KIF23, KIF24, KIF26B, KIF27, KIF2A, KIF2C, KIF4A, KIF5B, KIF9, KIFBP, KIFC2, KITLG, KIZ, KLC1, KLC2, KLF1, KLF10, KLF13, KLF15, KLF16, KLF3, KLF4, KLF5,
KLF6, KLF7, KLF9, KLHDC10, KLHDC2, KLHDC3, KLHDC4, KLHDC9, KLHL11, KLHL12, KLHL17, KLHL18, KLHL20, KLHL24, KLHL25, KLHL27, KLHL28, KLHL32, KLHL40, KLHL5, KLHL7, KLHL8, KLHL9, KLK6, KLLN,
KMO, KMT2A, KMT2D, KMT2E, KMT5A, KMT5B, KMT5C, KNL1, KNOP1, KNSTRN, KNTC1, KPNA1, KPNA2, KPNA3, KPNA4, KPNA5, KPNA6, KPNB1, KPTN, KRABD4, KRAS, KRCC1, KREMEN2, KRI1, KRIT1,
KRR1, KRT19, KRT24, KRT3, KRT8, KRT80, KRTAP3-1, KRTAP3-2, KRTAP5-10, KRTDAP, KSR2, KTI12, KTN1, KTN1-AS1, KXD1, KYAT1, KYAT3, KYNU, L1CAM, L2HGDH, L3HYPDH, LACC1, LACTB, LACTB2, LAGE3,
LAMA5, LAMB2, LAMC1, LAMP1, LAMP2, LAMTOR1, LAMTOR3, LAMTOR4, LAMTOR5, LANCL1, LANCL2, LAP3, LAPTM4A, LARGE1, LARP1B, LARP4, LARP7, LARS1, LARS2, LAS1L, LASP1, LATS1, LATS2, LBX2, LCA5,
LCA5L, LCLAT1, LCMT1, LCMT2, LCOR, LCORL, LDAF1, LDAH, LDB1, LDHA, LDLR, LDLRAD1, LDOC1, LEKR1, LEMD3, LENG1, LENG8, LENG9, LEO1, LEPR, LEPROT, LETM1, LETM2, LETMD1, LGALS3,
LGALS8, LGALS8-AS1, LGMN, LHFPL5, LIAS, LIAT1, LIG1, LIG3, LIG4, LIMK2, LIMS1, LIN28A, LIN37, LIN52, LIN54, LIN7A, LIN7C, LIN9, LINC00052, LINC00111, LINC00112, LINC00184, LINC00222, LINC00235, LINC00273,
LINC00323, LINC00324, LINC00339, LINC00466, LINC00472, LINC00479, LINC00482, LINC00612, LINC00652, LINC00862, LINC01011, LINC01465, LINC01547, LINC01555, LINC01816, LINC02908, LINC02913, LINS1, LIPA, LIPT1, LIPT2, LITAF, LIX1L, LLGL2, LLPH,
LMAN2, LMBR1, LMBR1L, LMBRD2, LMCD1, LMLN, LMNA, LMNB1, LMNTD2, LMTK2, LMTK3, LNP1, LNPEP, LNPK, LNX1, LNX2, LOC100128361, LOC100128398, LOC100128531, LOC100129361, LOC100129518, LOC100129917, LOC100130093, LOC100130264, LOC100130417,
LOC100130880, LOC100130950, LOC100130987, LOC100131564, LOC100131691, LOC100132356, LOC100132781, LOC100133315, LOC100270746, LOC100270804, LOC100272217, LOC100287042, LOC100287846, LOC100287944, LOC100288069, LOC100288181, LOC100288748, LOC100288842, LOC100288846, LOC100288911, LOC100289230, LOC100289361, LOC100289511, LOC100294362, LOC100379224,
LOC100499489, LOC100506023, LOC100506083, LOC100506207, LOC100506469, LOC100506713, LOC100506746, LOC100506804, LOC100506844, LOC100507053, LOC100507217, LOC100507250, LOC100507373, LOC100507462, LOC100507501, LOC100507557, LOC100507564, LOC100507634, LOC100630918, LOC113230, LOC143666, LOC145783, LOC148413, LOC148709, LOC150776,
LOC153684, LOC155060, LOC256880, LOC283335, LOC283922, LOC284023, LOC284080, LOC285629, LOC286059, LOC286190, LOC339803, LOC339874, LOC344967, LOC374443, LOC389247, LOC399815, LOC401052, LOC440600, LOC554206, LOC642852, LOC643339, LOC643770, LOC644656, LOC644961, LOC645513,
LOC646626, LOC646862, LOC646903, LOC647323, LOC648987, LOC652276, LOC728323, LOC728613, LOC728730, LOC728739, LOC729911, LOC81691, LOC90246, LOC93622, LOH12CR2, LONP1, LONP2, LONRF2, LOXL1, LPAR2, LPCAT3, LPCAT4, LPIN1, LPIN2, LPP,
LPP-AS2, LPXN, LRATD2, LRBA, LRCH1, LRCH3, LRCH4, LRFN4, LRIF1, LRIG1, LRP10, LRP3, LRP6, LRP8, LRPAP1, LRPPRC, LRR1, LRRC1, LRRC15, LRRC23, LRRC24, LRRC26, LRRC27, LRRC28, LRRC40,
LRRC41, LRRC42, LRRC46, LRRC47, LRRC49, LRRC57, LRRC58, LRRC59, LRRC8A, LRRCC1, LRRD1, LRRFIP2, LRRIQ1, LRRIQ3, LRRTM2, LRSAM1, LRTOMT, LRWD1, LSG1, LSM1, LSM10, LSM12, LSM14A, LSM14B, LSM3,
LSM4, LSM5, LSM6, LSMEM1, LSR, LSS, LTA4H, LTAP1, LTBP1, LTBR, LTN1, LTO1, LTV1, LUC7L, LUC7L2, LUC7L3, LURAP1L, LUZP6, LXN, LY6E, LY6E-DT, LY6S-AS1, LYAR, LYPD1, LYPD3,
LYPD6, LYPLA2, LYPLAL1, LYRM1, LYRM2, LYRM4, LYRM9, LYSET, LYSMD3, LYSMD4, LYST, LZIC, LZTFL1, LZTR1, LZTS2, M6PR, MACC1, MACF1, MACIR, MACO1, MACROD1, MACROD2, MACROH2A1, MAD2L1, MAD2L1BP,
MADD, MAEA, MAF, MAF1, MAFB, MAGED2, MAGEF1, MAGEH1, MAGI1, MAGI3, MAGOH, MAGOHB, MAGT1, MAIP1, MAK16, MAL2, MALAT1, MALSU1, MAML1, MAML3, MAMLD1, MAN1A2, MAN1C1, MAN2A1, MAN2A2,
MAN2B2, MAN2C1, MANBA, MANBAL, MAP10, MAP1LC3B, MAP1S, MAP2K1, MAP2K2, MAP2K5, MAP3K1, MAP3K11, MAP3K12, MAP3K13, MAP3K3, MAP3K5, MAP3K6, MAP3K7, MAP3K8, MAP3K9, MAP4, MAP4K1, MAP4K2, MAP4K3, MAP4K5,
MAP7, MAP7D1, MAPDA, MAPK1, MAPK14, MAPK1IP1L, MAPK6, MAPK7, MAPK8IP2, MAPK8IP3, MAPKAP1, MAPKAPK3, MAPKBP1, MARCHF10, MARCHF11, MARCHF3, MARCHF4, MARCHF5, MARCHF6, MARCHF7, MARCHF8, MARCKS, MARCKSL1, MARF1, MARK2,
MARK3, MARS1, MARS2, MARVELD1, MARVELD2, MARVELD3, MAST2, MAST4, MASTL, MAT1A, MAT2A, MAT2B, MATCAP1, MATCAP2, MATR3, MAU2, MAVS, MAX, MAZ, MB21D2, MBD2, MBD4, MBD5, MBD6, MBLAC2,
MBNL1, MBNL2, MBNL3, MBOAT1, MBOAT2, MBOAT7, MBTD1, MBTPS1, MBTPS2, MC1R, MCAT, MCC, MCCC1, MCCC2, MCEE, MCFD2, MCL1, MCM10, MCM2, MCM3, MCM3AP, MCM3AP-AS1, MCM4, MCM5, MCM6,
MCM7, MCM8, MCMBP, MCOLN1, MCOLN3, MCRIP2, MCTS1, MCTS2, MCUB, MCUR1, MDC1, MDH1, MDH1B, MDH2, MDM2, MDM4, MDN1, MDP1, ME1, ME3, MEA1, MEAF6, MECOM, MECR, MED10,
MED11, MED12L, MED13, MED13L, MED14, MED15, MED17, MED18, MED19, MED20, MED21, MED22, MED23, MED25, MED26, MED28, MED29, MED30, MED31, MED4, MED7, MED8, MED9, MEF2A, MEF2D,
MEIG1, MEIS1, MEIS2, MELK, MEMO1, MEN1, MEPCE, MERTK, MESD, MESP1, MESP2, MEST, METAP1, METAP1D, METAP2, METRN, METRNL, METTL1, METTL13, METTL14, METTL15, METTL16, METTL17, METTL18, METTL21A,
METTL23, METTL25, METTL26, METTL2A, METTL2B, METTL3, METTL4, METTL6, METTL8, METTL9, MEX3A, MEX3B, MEX3C, MFAP1, MFAP3, MFAP4, MFN1, MFN2, MFSD1, MFSD11, MFSD8, MGA, MGAT1, MGAT2, MGC72080,
MGME1, MGMT, MGP, MGRN1, MIA2, MIAT, MIB1, MIB2, MICALL2, MICOS10, MICOS10-NBL1, MICOS13, MICU1, MICU2, MID1IP1, MID2, MIDEAS, MIDN, MIEF2, MIEN1, MIER1, MIF, MIF4GD, MIGA1, MIGA2,
MIIP, MIMS1, MIMS2, MINDY1, MINDY2, MINPP1, MIOS, MIPEP, MIPOL1, MIR1181, MIR1224, MIR124-3, MIR1251, MIR1253, MIR1281, MIR1282, MIR1292, MIR132, MIR141, MIR1469, MIR147B, MIR149, MIR1538, MIR1539, MIR155,
MIR17, MIR17HG, MIR18A, MIR1908, MIR191, MIR1915, MIR1915HG, MIR193B, MIR19A, MIR200C, MIR203A, MIR203B, MIR205, MIR20A, MIR211, MIR2110, MIR212, MIR22, MIR2276, MIR2277, MIR22HG, MIR23A, MIR23AHG, MIR24-2, MIR27A,
MIR2861, MIR3122, MIR3124, MIR3143, MIR3150A, MIR3150B, MIR3153, MIR3175, MIR3178, MIR3188, MIR3189, MIR3190, MIR3191, MIR3193, MIR320A, MIR324, MIR326, MIR33B, MIR3610, MIR3613, MIR3615, MIR3621, MIR3648-1, MIR3651, MIR3652,
MIR3654, MIR3655, MIR3656, MIR365A, MIR365B, MIR3661, MIR3678, MIR3684, MIR3687-1, MIR374A, MIR375, MIR378D2, MIR3912, MIR3913-1, MIR3913-2, MIR3917, MIR3935, MIR3936HG, MIR3939, MIR3944, MIR3960, MIR425, MIR4251, MIR4256, MIR4258,
MIR4269, MIR4328, MIR4423, MIR4426, MIR4429, MIR4434, MIR4442, MIR4449, MIR4453, MIR4453HG, MIR4472-2, MIR4479, MIR4482, MIR4489, MIR4492, MIR4505, MIR4513, MIR4515, MIR4519, MIR4521, MIR4522, MIR4523, MIR4530, MIR4536-1, MIR4638,
MIR4648, MIR4651, MIR4658, MIR4665, MIR4669, MIR4674, MIR4675, MIR4678, MIR4681, MIR4683, MIR4698, MIR4707, MIR4708, MIR4713, MIR4716, MIR4725, MIR4727, MIR4729, MIR4734, MIR4738, MIR4741, MIR4754, MIR4757, MIR4761, MIR4781,
MIR4784, MIR4795, MIR484, MIR545, MIR548AD, MIR548H2, MIR548H4, MIR563, MIR564, MIR611, MIR618, MIR623, MIR632, MIR635, MIR636, MIR638, MIR639, MIR659, MIR663A, MIR7-3, MIR7-3HG, MIR759, MIR760, MIR762, MIR933,
MIRLET7I, MIS12, MIS18A, MIS18BP1, MISP, MITD1, MITF, MIX23, MKI67, MKKS, MKNK1, MKRN1, MKRN2, MKS1, MLEC, MLF2, MLH1, MLKL, MLLT11, MLLT3, MLLT6, MLPH, MLST8, MLX, MLYCD,
MMAA, MMAB, MMACHC, MMADHC, MMGT1, MMP15, MMP16, MMS19, MMS22L, MMUT, MND1, MNMIP1, MNS1, MNT, MOAP1, MOB1A, MOB1B, MOB2, MOB3A, MOB4, MOCS3, MOGS, MON1A, MON1B, MON2,
MORC2, MORC3, MORC4, MORF4L1, MORF4L2, MORN1, MORN2, MORN4, MOSMO, MOSPD1, MOSPD2, MOSPD3, MOV10, MPC2, MPDU1, MPG, MPHOSPH10, MPHOSPH6, MPHOSPH8, MPND, MPPE1, MPRIP, MPST, MPV17, MPV17L2,
MPZL2, MPZL3, MRE11, MREG, MRFAP1, MRFAP1L1, MRGBP, MRI1, MRM1, MRM2, MRM3, MRNIP, MROH8, MRPL1, MRPL10, MRPL12, MRPL13, MRPL14, MRPL15, MRPL16, MRPL17, MRPL18, MRPL20, MRPL21, MRPL22,
MRPL24, MRPL27, MRPL28, MRPL3, MRPL30, MRPL32, MRPL33, MRPL34, MRPL35, MRPL36, MRPL37, MRPL38, MRPL39, MRPL4, MRPL40, MRPL41, MRPL42, MRPL43, MRPL44, MRPL46, MRPL47, MRPL48, MRPL49, MRPL51, MRPL53,
MRPL55, MRPL57, MRPL58, MRPL9, MRPS10, MRPS11, MRPS12, MRPS14, MRPS15, MRPS16, MRPS17, MRPS18A, MRPS18C, MRPS2, MRPS21, MRPS23, MRPS25, MRPS26, MRPS27, MRPS28, MRPS31, MRPS33, MRPS34, MRPS35, MRPS7,
MRRF, MRTFB, MRTO4, MS4A7, MSANTD2, MSH2, MSH3, MSH6, MSI2, MSL2, MSL3B, MSMO1, MSRA, MSRB1, MST1P2, MSTO1, MSTO2P, MSX1, MSX2, MT2A, MTA2, MTAP, MTBP, MTCH1, MTCH2,
MTDH, MTERF1, MTERF3, MTERF4, MTF1, MTF2, MTFMT, MTFP1, MTFR1, MTFR1L, MTFR2, MTG1, MTG2, MTHFD1, MTHFD1L, MTHFD2, MTHFD2L, MTHFR, MTHFS, MTHFSD, MTIF2, MTIF3, MTM1, MTMR1, MTMR11,
MTMR12, MTMR14, MTMR3, MTMR4, MTMR6, MTMR9, MTNAP1, MTO1, MTOR, MTPN, MTR, MTREX, MTRF1, MTRF1L, MTRFR, MTRR, MTSS2, MTTP, MTX2, MUL1, MUS81, MUTYH, MVB12A, MVD, MVK,
MXD1, MXD3, MXD4, MXI1, MYADM, MYB, MYBBP1A, MYBL1, MYBL2, MYC, MYCBP, MYCBP2, MYG1, MYH10, MYH9, MYL12A, MYL12B, MYL6, MYL6B, MYLIP, MYLK-AS1, MYO10, MYO19, MYO1C, MYO1E,
MYO5A, MYO5C, MYO6, MYO9A, MYO9B, MYOF, MYOM1, MYORG, MYPOP, MZF1, MZT1, MZT2A, MZT2B, N4BP2, N4BP2L2, N4BP3, NAA15, NAA16, NAA20, NAA25, NAA30, NAA35, NAA38, NAA40, NAA50,
NAA80, NAALADL2, NAB1, NAB2, NABP1, NABP2, NACA, NACA4P, NACC1, NADK, NADK2, NADSYN1, NAF1, NAGA, NAGK, NAGLU, NAGPA, NALF2, NAMPT, NANP, NAP1L1, NAP1L4, NAPA, NAPB, NAPEPLD,
NAPG, NAPRT, NARF, NARS1, NARS2, NASP, NAT10, NAT14, NAT8B, NAT9, NATD1, NAXD, NBAS, NBEA, NBEAL1, NBN, NBPF1, NBPF3, NBR1, NBR2, NCAM2, NCAPD2, NCAPD3, NCAPG, NCAPG2,
NCAPH, NCBP1, NCBP2, NCBP3, NCDN, NCEH1, NCK1, NCKAP5L, NCOA2, NCOA5, NCOA7, NCOR1, NCOR2, NCR3LG1, NCSTN, NDC1, NDC80, NDE1, NDEL1, NDFIP2, NDOR1, NDRG1, NDST2, NDUFA1, NDUFA10,
NDUFA11, NDUFA13, NDUFA2, NDUFA3, NDUFA6, NDUFA7, NDUFAB1, NDUFAF1, NDUFAF2, NDUFAF3, NDUFAF4, NDUFAF5, NDUFAF6, NDUFAF7, NDUFAF8, NDUFB10, NDUFB11, NDUFB2, NDUFB3, NDUFB5, NDUFB6, NDUFB7, NDUFB9, NDUFC1, NDUFC2,
NDUFC2-KCTD14, NDUFS1, NDUFS3, NDUFS5, NDUFS6, NDUFS7, NDUFS8, NDUFV1, NDUFV2, NDUFV3, NEBL, NECAP1, NECAP2, NECTIN2, NEDD1, NEDD4, NEDD4L, NEIL3, NEK1, NEK10, NEK11, NEK2, NEK3, NEK5, NEK7,
NEK8, NELFA, NELFB, NELFCD, NEMF, NEMP1, NEO1, NET1, NEU1, NEU3, NEURL2, NEURL4, NEUROD4, NEUROG3, NFAT5, NFATC2IP, NFATC3, NFATC4, NFE2L1, NFE2L2, NFIA, NFKB1, NFKB2, NFKBIA, NFKBIB,
NFKBID, NFS1, NFU1, NFX1, NFXL1, NFYA, NFYB, NFYC, NGRN, NHEJ1, NHERF1, NHLRC2, NHLRC3, NHP2, NHSL3, NICN1, NICOL1, NIF3L1, NIFK, NINJ1, NIP7, NIPA1, NIPA2, NIPAL1, NIPAL2,
NIPAL3, NIPBL, NIPSNAP1, NIPSNAP3A, NIT1, NKAP, NKAPD1, NKAPP1, NKIRAS1, NKIRAS2, NKRF, NKTR, NKX3-2, NLE1, NLK, NMB, NMBR, NMD3, NME1, NME1-NME2, NME2, NME3, NME6, NME7, NMI,
NMNAT1, NMRAL1, NMRK1, NMT1, NMT2, NOA1, NOB1, NOC2L, NOC3L, NOC4L, NOCT, NOD1, NOG, NOL10, NOL11, NOL12, NOL6, NOL7, NOL8, NOL9, NOLC1, NOM1, NONO, NOP10, NOP14,
NOP14-AS1, NOP16, NOP2, NOP53, NOP56, NOP58, NOP9, NOPCHAP1, NOSIP, NOTCH1, NOTCH2, NOVA1, NOXA1, NPAS4, NPAT, NPC1, NPC2, NPDC1, NPHP3, NPHP3-ACAD11, NPHP3-AS1, NPHP4, NPLOC4, NPM1, NPNT,
NPPB, NPRL2, NPRL3, NPTN, NPY1R, NPY5R, NQO1, NR0B2, NR1D1, NR1D2, NR1H2, NR1H3, NR2C1, NR2C2, NR2C2AP, NR2F2, NR2F6, NR4A2, NR4A3, NR6A1, NRAD1, NRAS, NRBP1, NRCAM, NRDC,
NRIP1, NRK, NRP1, NRSN2, NRXN2, NSA2, NSD2, NSD3, NSDHL, NSFL1C, NSG2, NSL1, NSMAF, NSMCE1, NSMCE2, NSMCE3, NSMCE4A, NSUN2, NSUN3, NSUN4, NSUN5, NSUN6, NSUN7, NT5C, NT5C2,
NT5C3A, NT5DC2, NT5DC3, NTAN1, NTAQ1, NTHL1, NTMT1, NTSR2, NUBP1, NUBP2, NUBPL, NUCB1, NUCB2, NUCKS1, NUCLEOLIN, NUDC, NUDCD1, NUDCD2, NUDCD3, NUDT1, NUDT15, NUDT16, NUDT16L1, NUDT16L2P, NUDT19,
NUDT2, NUDT21, NUDT22, NUDT3, NUDT4, NUDT4B, NUDT5, NUDT6, NUDT8, NUDT9, NUF2, NUFIP1, NUFIP2, NUMA1, NUP107, NUP133, NUP153, NUP155, NUP160, NUP188, NUP205, NUP214, NUP35, NUP37, NUP42,
NUP43, NUP50, NUP54, NUP58, NUP62, NUP62CL, NUP85, NUP88, NUP93, NUP98, NUS1, NUSAP1, NUTF2, NVL, NXF1, NXNL2, NXPE3, NXPH3, NXT1, NXT2, OARD1, OAS3, OAT, OAZ1, OAZ3,
OBSL1, OCEL1, OCIAD2, OCLN, OCRL, ODAD1, ODAD3, ODAD4, ODAM, ODF2, ODR4, OFD1, OGA, OGDH, OGFOD1, OGFOD2, OGFR, OGG1, OGT, OIP5, OIP5-AS1, OLA1, OLFM1, OLMALINC, OMA1,
OPA1, OPA3, OPHN1, ORAI1, ORAI3, ORC1, ORC2, ORC3, ORC4, ORC5, ORC6, ORMDL1, ORMDL2, OSBPL10, OSBPL11, OSBPL1A, OSBPL2, OSBPL6, OSBPL7, OSBPL8, OSBPL9, OSCAR, OSCP1, OSER1, OSGEP,
OSGEPL1, OSGIN1, OSGIN2, OSMR, OSR2, OSTF1, OSTM1, OTUB1, OTUD3, OTUD5, OTUD6B, OTUD7B, OTULIN, OTX1, OVCA2, OVOL1, OVOL2, OXA1L, OXCT1, OXLD1, OXNAD1, OXSR1, P2RX4, P2RX7, P2RY2,
P3H1, P4HA1, P4HB, P4HTM, PA2G4, PA2G4P4, PAAF1, PABIR2, PABIR3, PABPC1, PABPC1L, PABPC4, PABPC4L, PACC1, PACRGL, PACS1, PACSIN2, PACSIN3, PADI3, PAF1, PAFAH1B1, PAFAH1B3, PAFAH2, PAGR1, PAICS,
PAIP1, PAIP2, PAK1IP1, PAK2, PAK4, PALB2, PALS1, PAM16, PAN2, PAN3, PAN3-AS1, PANK1, PANK2, PANK3, PANK4, PANX1, PAPOLA, PAPOLG, PAPSS1, PAPSS2, PAQR4, PARD3B, PARD6A, PARD6B, PARK7,
PARN, PARP1, PARP11, PARP12, PARP16, PARP2, PARP3, PARP4, PARP6, PARP9, PARPBP, PARS2, PASK, PATJ, PATZ1, PAWR, PAXBP1, PAXBP1-AS1, PAXIP1, PAXX, PBDC1, PBK, PBLD, PBRM1, PBX3,
PC, PCBD2, PCBP1, PCBP1-AS1, PCBP2, PCCA, PCCB, PCDH7, PCDHGB1, PCDHGC3, PCED1A, PCF11, PCGF2, PCID2, PCIF1, PCK2, PCLAF, PCLO, PCM1, PCMT1, PCMTD1, PCMTD2, PCNA, PCNA-AS1, PCNP,
PCNT, PCNX3, PCNX4, PCOTH, PCSK2, PCSK4, PCSK9, PCTP, PCYOX1, PCYOX1L, PCYT1A, PDAP1, PDCD10, PDCD11, PDCD2L, PDCD4, PDCD5, PDCD6, PDCD6IP, PDCD7, PDCL, PDCL3, PDE12, PDE5A, PDE7A,
PDE8A, PDF, PDGFA, PDGFB, PDGFRL, PDHA1, PDHB, PDHX, PDIA4, PDIA6, PDIK1L, PDK1, PDK2, PDK4, PDLIM5, PDLIM7, PDP1, PDP2, PDPR, PDS5A, PDS5B, PDSS1, PDSS2, PDXK, PDZD11,
PDZD7, PDZK1, PEBP1, PEDS1, PEDS1-UBE2V1, PEF1, PELP1, PEMT, PEPD, PER1, PER2, PER3, PERP, PET100, PET117, PEX1, PEX11A, PEX12, PEX13, PEX14, PEX16, PEX19, PEX2, PEX26, PEX3,
PEX39, PEX5L, PFAS, PFDN2, PFDN5, PFKFB1, PFKFB2, PFKFB3, PFKM, PFKP, PFN1, PFN2, PFN4, PGAM5, PGAP2, PGBD1, PGBD2, PGBD4, PGCKA1, PGD, PGGT1B, PGK1, PGM2, PGM2L1, PGM3,
PGP, PGR, PGRMC1, PGRMC2, PGS1, PHACTR4, PHB1, PHB2, PHC3, PHF11, PHF12, PHF13, PHF14, PHF19, PHF2, PHF21A, PHF23, PHF6, PHF8, PHIP, PHKA1, PHKA2, PHKB, PHKG2, PHLDA1,
PHLDA2, PHLDA3, PHLDB1, PHLDB3, PHLPP1, PHOSPHO2, PHOSPHO2-KLHL23, PHPT1, PHRF1, PHTF1, PHTF2, PI4K2A, PI4K2B, PI4KA, PIAS1, PIAS3, PIAS4, PIBF1, PICALM, PICK1, PIERCE1, PIEZO1, PIF1, PIGA, PIGB,
PIGC, PIGF, PIGG, PIGH, PIGK, PIGL, PIGM, PIGN, PIGO, PIGP, PIGS, PIGT, PIGU, PIGV, PIGW, PIGX, PIGY, PIH1D1, PIH1D2, PIK3C2G, PIK3C3, PIK3CA, PIK3IP1, PIK3R1, PIK3R2,
PIK3R3, PIK3R4, PIKFYVE, PILRB, PIM1, PIM2, PIM3, PIMREG, PIN4, PINK1, PINX1, PIP4K2A, PIP4K2B, PIP4K2C, PIP4P1, PIP5KL1, PISD, PITPNC1, PITPNM1, PITRM1, PIWIL2, PIWIL3, PJA2, PJVK, PKD2L2,
PKIB, PKM, PKMYT1, PKN2, PKP1, PKP2, PKP3, PKP4, PLA2G12A, PLA2G15, PLA2G4B, PLA2G4C, PLA2G4F, PLA2G6, PLAA, PLAAT3, PLAC1, PLAG1, PLBD2, PLCB1, PLCB4, PLCL1, PLD1, PLD3, PLEKHA1,
PLEKHA3, PLEKHA7, PLEKHA8, PLEKHA8P1, PLEKHB2, PLEKHF2, PLEKHG2, PLEKHG5, PLEKHH3, PLEKHJ1, PLEKHM1P1, PLEKHM3, PLEKHN1, PLGRKT, PLK1, PLK3, PLK4, PLOD1, PLOD2, PLOD3, PLP2, PLPBP, PLPP2, PLPP3, PLPP5,
PLPP6, PLS1, PLSCR1, PLSCR3, PLXDC2, PLXNB1, PLXNB2, PMAIP1, PMEL, PMF1, PMF1-BGLAP, PML, PMM1, PMM2, PMPCA, PMPCB, PMS1, PMS2, PMS2P1, PMS2P3, PMS2P4, PNISR, PNKD, PNKP, PNLIPRP1,
PNMA1, PNN, PNO1, PNP, PNPLA6, PNPLA7, PNPO, PNPT1, PNRC1, PNRC2, POC1A, POC1B, POC1B-GALNT4, POC5, PODNL1, POF1B, POFUT2, POFUT4, POGK, POGLUT1, POGLUT2, POGZ, POLA1, POLA2, POLB,
POLD1, POLD2, POLD3, POLD4, POLDIP2, POLDIP3, POLE, POLE2, POLE3, POLE4, POLG, POLG2, POLH, POLI, POLK, POLL, POLQ, POLR1A, POLR1B, POLR1C, POLR1D, POLR1E, POLR1F, POLR1G, POLR1H,
POLR2A, POLR2B, POLR2D, POLR2F, POLR2G, POLR2H, POLR2I, POLR2K, POLR2L, POLR2M, POLR3A, POLR3B, POLR3C, POLR3D, POLR3E, POLR3F, POLR3G, POLR3K, POM121, POMP, POMT2, POP1, POP4, POP5, POP7,
POR, POT1, POU2F1, POU2F3, POU3F1, PP14571, PPA1, PPA2, PPAN, PPAN-P2RY11, PPARD, PPARGC1B, PPAT, PPCDC, PPCS, PPDPF, PPFIA1, PPFIA3, PPFIBP1, PPHLN1, PPIA, PPIB, PPIC, PPID, PPIE,
PPIF, PPIG, PPIH, PPIL1, PPIL2, PPIL3, PPIL4, PPIL6, PPL, PPM1B, PPM1H, PPM1K, PPM1L, PPM1N, PPME1, PPOX, PPP1CA, PPP1CB, PPP1CC, PPP1R12A, PPP1R12B, PPP1R12C, PPP1R13B, PPP1R13L, PPP1R14B,
PPP1R15A, PPP1R15B, PPP1R21, PPP1R26, PPP1R35, PPP1R37, PPP1R3C, PPP1R3D, PPP1R3E, PPP1R42, PPP1R7, PPP1R8, PPP1R9B, PPP2CA, PPP2R1A, PPP2R1B, PPP2R3A, PPP2R3C, PPP2R5A, PPP2R5B, PPP2R5C, PPP2R5E, PPP3CA, PPP3CA-DT, PPP3CB,
PPP3R1, PPP4C, PPP4R1, PPP4R3A, PPP4R3B, PPP5C, PPP6C, PPP6R1, PPP6R3, PPRC1, PPT1, PPWD1, PQBP1, PRADC1, PRAF2, PRC1, PRCP, PRDM10, PRDM10-DT, PRDM4, PRDX1, PRDX3, PRDX4, PRDX5, PRDX6,
PREB, PRECSIT, PRELID2, PREPL, PRH1-PRR4, PRICKLE3, PRICKLE4, PRIM1, PRIM2, PRIMPOL, PRKAA1, PRKAB1, PRKAB2, PRKAG1, PRKAG2, PRKAR1A, PRKAR1B, PRKAR2A, PRKCA, PRKCH, PRKCSH, PRKDC, PRKRA, PRKRIP1, PRLR,
PRMT1, PRMT2, PRMT2IP, PRMT3, PRMT6, PRMT7, PRMT9, PRNP, PROCA1, PRORP, PRORSD1P, PROSER1, PRP4K, PRPF18, PRPF19, PRPF3, PRPF31, PRPF38A, PRPF38B, PRPF4, PRPF40A, PRPF6, PRPF8, PRPS1, PRPSAP1,
PRPSAP2, PRR11, PRR12, PRR13, PRR14, PRR14L, PRR15, PRR15L, PRR18, PRR19, PRRC1, PRRG2, PRRG4, PRRT2, PRRT3, PRSS22, PRSS23, PRSS27, PRSS41, PRTG, PRUNE1, PRXL2A, PSAP, PSEN1, PSEN2,
PSENEN, PSKH1, PSMA2, PSMA3, PSMA3-AS1, PSMA4, PSMA5, PSMA6, PSMA7, PSMB1, PSMB10, PSMB2, PSMB3, PSMB4, PSMB6, PSMB7, PSMC1, PSMC2, PSMC3, PSMC3IP, PSMC4, PSMC5, PSMC6, PSMD10, PSMD11,
PSMD12, PSMD13, PSMD14, PSMD2, PSMD3, PSMD4, PSMD5, PSMD7, PSMD8, PSMD9, PSME1, PSME2, PSME3, PSME3IP1, PSME4, PSMG1, PSMG3, PSPC1, PSPH, PSRC1, PSTK, PTAR1, PTBP1, PTBP2, PTBP3,
PTCD1, PTCD2, PTCD3, PTDSS1, PTDSS2, PTEN, PTGES2, PTGES3, PTGR1, PTGR2, PTGR3, PTH1R, PTK2, PTK2B, PTK6, PTMA, PTP4A1, PTP4A2, PTPMT1, PTPN1, PTPN11, PTPN12, PTPN18, PTPN2, PTPN23,
PTPN4, PTPN9, PTPRE, PTPRF, PTPRG, PTPRH, PTPRK, PTPRT, PTRH1, PTRH2, PTRHD1, PTTG1, PTTG1IP, PUM1, PUM3, PURA, PURB, PURG, PUS1, PUS10, PUS7, PUS7L, PUSL1, PVR, PWP1,
PWP2, PWWP2A, PXMP2, PXMP4, PXT1, PYCARD, PYCR2, PYCR3, PYGB, PYGO2, PYM1, PYROXD1, PYROXD2, QARS, QPCTL, QPRT, QRICH1, QTGAL, QTRT1, QTRT2, R3HCC1L, R3HDM1, RAB10, RAB11A, RAB11FIP1,
RAB11FIP2, RAB11FIP3, RAB14, RAB17, RAB18, RAB1A, RAB1B, RAB21, RAB24, RAB25, RAB26, RAB27A, RAB27B, RAB28, RAB2A, RAB2B, RAB30, RAB31, RAB33A, RAB33B, RAB34, RAB35, RAB39A, RAB39B, RAB3A,
RAB3C, RAB3D, RAB3GAP1, RAB3GAP2, RAB3IP, RAB40C, RAB43, RAB4B, RAB4B-EGLN2, RAB5A, RAB5B, RAB5C, RAB6A, RAB7A, RAB8A, RAB8B, RAB9A, RAB9B, RABAC1, RABEP2, RABEPK, RABGAP1, RABGAP1L, RABGEF1, RABGGTB,
RABIF, RABL3, RABL6, RAC1, RACGAP1, RAD1, RAD17, RAD18, RAD21, RAD21-AS1, RAD23A, RAD23B, RAD50, RAD51, RAD51AP1, RAD51B, RAD51D, RAD51L3-RFFL, RAD52, RAD54B, RAD54L, RAD9A, RAD9B, RAF1, RALA,
RALB, RALBP1, RALGAPA2, RALY, RAMAC, RAN, RANBP1, RANBP10, RANBP2, RANBP3, RANBP6, RANBP9, RANGAP1, RAP1B, RAP1GDS1, RAP2A, RAP2B, RAP2C, RAPGEF1, RAPGEF5, RAPGEF6, RAPH1, RARG, RARS1, RARS2
